Organism: Mus musculus
Source: Alliance of Genome Resources disease annotations
Evidence codes: IEA electronic annotation

Associated genes (16):
- H2-D1 (histocompatibility 2, D region locus 1): implicated via orthology, IEA based on HLA-B (Hsa)
- H2-K1 (histocompatibility 2, K1, K region): implicated via orthology, IEA based on HLA-B (Hsa)
- H2-L (histocompatibility 2, D region locus L): implicated via orthology, IEA based on HLA-B (Hsa)
- H2-M10.1 (histocompatibility 2, M region locus 10.1): implicated via orthology, IEA based on HLA-B (Hsa)
- H2-M10.2 (histocompatibility 2, M region locus 10.2): implicated via orthology, IEA based on HLA-B (Hsa)
- H2-M10.4 (histocompatibility 2, M region locus 10.4): implicated via orthology, IEA based on HLA-B (Hsa)
- H2-M2 (histocompatibility 2, M region locus 2): implicated via orthology, IEA based on HLA-B (Hsa)
- H2-M3 (histocompatibility 2, M region locus 3): implicated via orthology, IEA based on HLA-B (Hsa)
- H2-Q1 (histocompatibility 2, Q region locus 1): implicated via orthology, IEA based on HLA-B (Hsa)
- H2-Q10 (histocompatibility 2, Q region locus 10): implicated via orthology, IEA based on HLA-B (Hsa)
- H2-Q2 (histocompatibility 2, Q region locus 2): implicated via orthology, IEA based on HLA-B (Hsa)
- H2-Q4 (histocompatibility 2, Q region locus 4): implicated via orthology, IEA based on HLA-B (Hsa)
- H2-Q6 (histocompatibility 2, Q region locus 6): implicated via orthology, IEA based on HLA-B (Hsa)
- H2-Q7 (histocompatibility 2, Q region locus 7): implicated via orthology, IEA based on HLA-B (Hsa)
- H2-Q8 (histocompatibility 2, Q region locus 8): implicated via orthology, IEA based on HLA-B (Hsa)
- H2-T23 (histocompatibility 2, T region locus 23): implicated via orthology, IEA based on HLA-B (Hsa)

Disease: cytomegalovirus retinitis
A retinitis that has material basis in Cytomegalovirus.
Identifier: DOID:0080160
Synonyms: CMV retinitis; cytomegaloviral retinitis
Parent terms: is a retinitis; is a Viral Eye Infections; is a Cytomegalovirus Infections
